DisGeNET Gene-Disease Associations
Organism: Homo sapiens
Source: Harmonizome
Gene-disease associations sourced from curated repositories, GWAS catalogues, animal models and the scientific literature

HOXA13 (Preaxial Deficiency, Postaxial Polydactyly And Hypospadias)
ANPEP, CDKN2A, CDKN2B, IL2, JAK2, LTB (Mature T All)
CITED2, GATA4, NKX2-5 (Ventricular Septal Defect; A heart septal defect characterized by an opening in the interventricular septum, causing a shunt between ventricles. (Human Disease Ontology, DOID_1657))
GNAQ (Orbital Melanoma)
CFAP418, DRAM2 (Retinal Dystrophy With Early Macular Involvement)
C3, CCN2, VWF (Mitral And Aortic Incompetence)
GNA11 (Phakomatosis Cesiomarmorata)
EGFR (Combined Small Cell Carcinoma)
CDC73, GCM2, MIB1, MKI67, MSH6 (Atypical Adenoma)
DVL2 (Robinow-Like Syndrome)
FOXO3, MSH3, POMC (Dermoid Cyst Of Ovary; OMIM mapping confirmed by DO. [SN]. (Human Disease Ontology, DOID_5117))
ESR1 (Postobstructive Pneumonia)
APOC2, LPL (Chylomicronemia Syndrome)
AGT, HLA-DQA1, IL1A, IL1B, IL1RN (Henoch-Schönlein Nephritis)
AIP, CDH23, KRAS, MEN1 (Abnormality Of Hair Density; An abnormality of the density of hair growth. (Human Phenotype Ontology, HP_0011357))
SDC1 (Encapsulation Reaction)
CD14, RARS1 (Refractory Cytopenia With Multilineage Dysplasia (Rcmd))
COMP (Small Epiphyses Of The Phalanges Of The Hand)
OBSL1 (Prominent Calcaneus)
TLR3 (Recurrent Herpes Simplex Labialis)
APOB, CP, PANK2, PIK3C2A, VPS13A, XK (Acanthocytosis; Acanthocytosis is a type of poikilocytosis characterized by the presence of spikes on the cell surface. The cells have an irregular shape resembling many-pointed stars. (Human Phenotype Ontology, HP_0001927))
CHSY1, FLNB, SLC26A2 (Hitch-Hiker Thumb)
ACAD8, PALB2 (Anal Canal Squamous Cell Carcinoma; An anal canal cancer that derives_from epithelial squamous cells. (Human Disease Ontology, DOID_7177))
FOXC2, PAX6, TBX2 (Ectopic Pupil)
ATF6, EIF2AK3, IL18 (Indeterminate Leprosy; A leprosy that is an early form of the disease which causes one to a few hypopigmented or erythematous macules. (Human Disease Ontology, DOID_11851))
ARHGEF7, ASCC1, CD40, NFKB1 (Perceptual Disturbance)
SMO (Winter Shortland Temple Syndrome)
COL9A1 (Flat Distal Femoral Epiphysis)
GALE, GALK1, GALT, GK, MTUS1, PMVK (Deficiency Of Galactokinase)
CCHCR1, LMNA, MCL1, SELENBP1, SHBG, TTC4 (Generalized Obesity)
